DEAFNESS, AUTOSOMAL DOMINANT 5 (disorder)
Homo sapiens, DisGeNET, all sources

UMLS: C1832932
Class: Disease or Syndrome

Score 0.3 or more (1):
- GSDME (gasdermin E)

Score below 0.1, mostly text-mined (5):
- HOXA1 (homeobox A1)
- KTN1 (kinectin 1)
- MAMLD1 (mastermind like domain containing 1)
- NUP42 (nucleoporin 42)
- EPB41L4B (erythrocyte membrane protein band 4.1 like 4B)
